GO term: type III transforming growth factor beta receptor binding
Species: Mus musculus
Database: Gene Ontology annotations
Description: Binding to a type III transforming growth factor beta receptor.
Identifier: GO:0034714
Synonyms: TGF-beta type III binding; transforming growth factor beta receptor type III binding; type IIII TGF-beta binding
Parent terms: is a transforming growth factor beta receptor binding
Aspect: molecular function
Evidence codes: IEA electronic annotation; ISO sequence orthology; ISS sequence or structural similarity

Genes annotated directly (4):
- Tgfb1 (transforming growth factor, beta 1): enables, ISS; IEA; ISO
- Tgfb2 (transforming growth factor, beta 2): enables, ISS; IEA; ISO
- Tgfb3 (transforming growth factor, beta 3): enables, ISS; ISO
- Tgfbr2 (transforming growth factor, beta receptor II): enables, ISO
